GO term: negative regulation of T cell extravasation
Species: Macaca mulatta
Database: Gene Ontology annotations
Description: Any process that stops, prevents or reduces the frequency, rate or extent of T cell extravasation.
Identifier: GO:2000408
Synonyms: negative regulation of T lymphocyte extravasation; negative regulation of T-cell extravasation; negative regulation of T-lymphocyte extravasation
Parent terms: is a negative regulation of cellular extravasation; is a negative regulation of T cell migration; is a regulation of T cell extravasation
Regulates: negatively regulates T cell extravasation
Aspect: biological process
Evidence codes: IEA electronic annotation

Genes annotated directly (1):
- IL27RA (interleukin 27 receptor subunit alpha): involved in, IEA
